H3K9me3 Breast vHMEC
Homo sapiens, Enrichr library Epigenomics Roadmap HM ChIP-seq

Set type: genes marked by a histone modification in a cell type, from ChIP-seq
Resource: http://www.roadmapepigenomics.org/

Genes (55):
MTRNR2L3, OTUD5, MTRNR2L11, MIR433, SSX4, SSX7, MIR153-2, OGT, RBM3, CYP17A1, LAS1L, TEX11, MIR105-1, OR4L1, ARHGAP39, AGGF1, PCDHGB6, MTRNR2L13, NUDT13, ACSM5, LRIF1, SSX4B, SSX3, OR10H3, PCDHGA4,
MTRNR2L10, DACH2, COX7B, OR2AK2, NOS3, SSX9P, OR10H4, FABP6, DPPA4, MIR431, OR1C1, MTRNR2L2, MTRNR2L1, PGK1, SSX5, MIR379, SSX8P, SSX2B, MTRNR2L7, MIR105-2, MAGEC2, DLGAP2, SSX6P, LCN9, MIR767,
SNX16, MTRNR2L4, MTRNR2L5, SSX2, SSX1
